Organism: Rattus norvegicus
Source: Gene Ontology annotations
Aspect: biological process
Evidence codes: IBA biological aspect of ancestor; IDA direct assay; IEA electronic annotation; IEP expression pattern; ISO sequence orthology; ISS sequence or structural similarity; TAS traceable author statement

Genes annotated directly (10):
- Ky (kyphoscoliosis peptidase): acts upstream of or within, ISO | involved in, IBA
- Erbb2 (erb-b2 receptor tyrosine kinase 2): acts upstream of or within, ISO | involved in, ISO
- Ank3 (ankyrin 3): involved in, IEP PMID:12657669
- Nedd4 (NEDD4 E3 ubiquitin protein ligase): acts upstream of or within, ISO | involved in, IBA
- Utrn (utrophin): involved in, IDA PMID:9604203; IBA
- Agrn (agrin): acts upstream of or within, ISO | involved in, TAS PMID:15711988; IBA; IEA
- Musk (muscle associated receptor tyrosine kinase): acts upstream of or within, ISO | involved in, IEP PMID:7546737; ISS; IEA; ISO
- Ppfibp2 (PPFIB scaffold protein 2): involved in, IBA
- Tnc (tenascin C): acts upstream of or within, ISO | involved in, ISO
- Pdzrn3 (PDZ domain containing RING finger 3): involved in, IBA; ISO

Genes annotated directly: acts upstream of or within, ISO (26):
- P2rx2 (purinergic receptor P2X 2)
- Cacna2d2 (calcium voltage-gated channel auxiliary subunit alpha2delta 2)
- Afg3l2 (AFG3 like matrix AAA peptidase subunit 2)
- Large1 (LARGE xylosyl- and glucuronyltransferase 1)
- Dvl1 (dishevelled segment polarity protein 1)
- Ntrk2 (neurotrophic receptor tyrosine kinase 2)
- Sptbn4 (spectrin, beta, non-erythrocytic 4)
- Cacna1s (calcium voltage-gated channel subunit alpha1 S)
- Chrna1 (cholinergic receptor nicotinic alpha 1 subunit)
- Cacng2 (calcium voltage-gated channel auxiliary subunit gamma 2)
- Als2 (alsin Rho guanine nucleotide exchange factor ALS2)
- Pak1 (p21 (RAC1) activated kinase 1)
- Col4a1 (collagen type IV alpha 1 chain)
- Snta1 (syntrophin, alpha 1)
- Dok7 (docking protein 7)
- Fgfr2 (fibroblast growth factor receptor 2)
- Lamb2 (laminin subunit beta 2)
- Unc13a (unc-13 homolog A)
- Cdk5 (cyclin-dependent kinase 5)
- Cacnb4 (calcium voltage-gated channel auxiliary subunit beta 4)
- Rer1 (retention in endoplasmic reticulum sorting receptor 1)
- Kalrn (kalirin, RhoGEF kinase)
- Cabp7 (calcium binding protein 7)
- Spg11 (SPG11 vesicle trafficking associated, spatacsin)
- Col4a5 (collagen type IV alpha 5 chain)
- Unc13b (unc-13 homolog B)

Genes annotated directly: involved in, IEA; ISO (4):
- Dnaja3 (DnaJ heat shock protein family (Hsp40) member A3)
- Lrrk2 (leucine-rich repeat kinase 2)
- Map2k1 (mitogen activated protein kinase kinase 1)
- Rapsn (receptor-associated protein of the synapse)

Genes annotated directly: involved in, ISO (7):
- Raf1 (Raf-1 proto-oncogene, serine/threonine kinase)
- Dctn1 (dynactin subunit 1)
- Gabpa (GA binding protein transcription factor subunit alpha)
- Nrg1 (neuregulin 1)
- Map2k4 (mitogen activated protein kinase kinase 4)
- Erbb3 (erb-b2 receptor tyrosine kinase 3)
- Mapk8 (mitogen-activated protein kinase 8)

Shown not to apply (1):
- Calca (calcitonin-related polypeptide alpha): acts upstream of or within, ISO

Further genes annotated to more specific terms (13):
- App (amyloid beta precursor protein)
- Chat (choline O-acetyltransferase)
- Cntnap1 (contactin associated protein 1)
- Cntnap2 (contactin associated protein 2)
- Colq (collagen like tail subunit of asymmetric acetylcholinesterase)
- Dag1 (dystroglycan 1)
- Efhc2 (EF-hand domain containing 2)
- Etv5 (ETS variant transcription factor 5)
- F2r (coagulation factor II (thrombin) receptor)
- Gphn (gephyrin)
- Kcnj8 (potassium inwardly-rectifying channel, subfamily J, member 8)
- Lrp4 (LDL receptor related protein 4)
- Pmp22 (peripheral myelin protein 22)

GO term: neuromuscular junction development
A process that is carried out at the cellular level which results in the assembly, arrangement of constituent parts, or disassembly of a neuromuscular junction.
Identifier: GO:0007528
Synonyms: neuromuscular junction organization
Parent terms: is a synapse organization
Child terms with annotated genes: establishment of synaptic specificity at neuromuscular junction (3); synaptic assembly at neuromuscular junction (6); skeletal muscle acetylcholine-gated channel clustering (9); neuromuscular junction development, skeletal muscle fiber (3)
